# YY2 (YY2 transcription factor)

Organism: Homo sapiens
Source: ChEA3, GTEx co-expression library
Content: the 300 genes whose expression follows the factor's most closely across GTEx samples

Co-expressed genes (300):
ASCC3, PCDHGB4, GUSBP5, CHML, KIRREL1, PCDHGA11, EMC1, TAF1A, BRIX1, CALU, POGLUT2, TRAM2, ARSJ, GPX8, TNPO1, RHBDD1, GAS6-DT, MED1, CHAMP1, ZSCAN20, FBXO22, RECQL, ABCE1, MTDH, EIF2AK4,
EPRS1, ALG11, FCF1, FN1, GPR176, MBTPS2, RIOK2, UTP23, SP2-AS1, VASN, EDA2R, DCAF13, ADAMTS6, TARS1, RCN1, GNPNAT1, POLR1F, LINC01204, FKBP14, UTP25, DCBLD2, PRR16, ZNF501, HTR7P1, PRKDC,
TMA16, ZBTB38, PCDHGA7, GART, HEATR1, SRFBP1, ZNF322, ITPRIPL2, LINC00630, MGAT2, TAF1B, NANP, ITGB1, IARS1, DSEL, ZNF84, MTHFD1L, VGLL3, LINC00619, GTF2H3, ERCC8, TNFRSF10D, LNCTAM34A, POMK, SNAPC1,
TAF2, PCDHGB3, MAGOHB, OR7E12P, PRIMPOL, EXT2, UTP20, ALKBH8, DDX18, ULBP3, SNRPE, DNAJC13, NT5E, NIFK, ALG10B, MAK16, POP1, COL5A2, SLC25A32, RAB3GAP1, ZNF670-ZNF695, CFAP97, FRMD6, PCDH18, SSB,
POFUT1, FBN1, TMX3, SHQ1, JRKL, TPM4, RBM27, LINC00941, IKBIP, WDR3, CDK4, SEC23A, SRP72, ZNF699, LINC02104, MSC-AS1, ADAM9, EIF2S2, MDM2, VIRMA, UTP14A, HYCC1, DHX33, KLHL9, HOXC8,
LINC01960, LINC01465, MIR199A2, FKBP7, SLC16A1-AS1, PRKD1, TWSG1, FANCB, TRIAP1, TAS2R31, FKBP10, PURA, RPF2, POLH, EIF2S1, CD109, ZZZ3, ALG10, MTAP, RRAS2, FAP, CDC73, GARS1, STEAP1B, ZSCAN23,
APOOL, MTX3, TMEM267, SRSF10, IGF2BP3, ANAPC1, PXDN, STEAP1, PLOD2, QNG1, TRMT5, ZNF597, AZI2, CHEK1, ACBD3, ZNF805, XPOT, TRAM1, NIP7, CNIH1, SNX18, SAAL1, RNASEH1, FOXL1, KTI12,
NUP37, SEC24D, ESF1, PALM2AKAP2, GTF2H1, LINC01426, RPP40, ZNHIT6, YIPF5, DUSP12, ZCCHC4, ARSK, PHAX, SSR4P1, DSCC1, AXL, METTL15, CRIM1, BAZ1B, NUFIP1, CYP7B1, FAT4, COA7, NOC3L, KLHL20,
LINC02454, ZNF221, PDGFC, NUDCD1, CWC22, TRIM56, ZNF283, KIAA1586, DNM3OS, TTC27, LTBP1, MTHFD2, RAD50, LINC00607, DHX29, PGBD4, LINC02015, ZCCHC9, SEC23IP, SZRD1, MTREX, WDR4, GNAS-AS1, GTF2H2C, KRR1,
YAE1, SEC14L1P1, ICE1, LINC00449, UGDH-AS1, COL6A3, PWP1, LOX, LINC03124, LINC01117, TMEM263, ULBP1, PCDHGA4, DIS3, RASAL2-AS1, ZNF225, SLX4IP, HTR1B, HMGN4, PAPPA, XPC, SNRPB2, GTPBP4, POLK, C6orf120,
POLR1A, SNAI2, NME7, ZNF215, TMX1, PSMD5, INSYN2B, HMGA2, ZNF623, ARCN1, WDR36, CLMP, IGF2BP2, SYNCRIP, METTL2A, C8orf48, CORO1C, CCBE1, SEC31A, ZNF26, ANAPC10, STXBP4, LOXL2, PPP1R8, PTCD2,
POLR3D, CDC27, YME1L1, ELAC1, MIR34AHG, TWIST1, TIPIN, METTL18, C5orf34, ZNF573, AIMP1, DCUN1D5, PCDHGB8P, HOXC-AS3, KIF23, TCEA1, GOPC, WRN, SMG1P6, BRCA2, WDR89, RBM7, FAM156B, SMG8, PRIM2
